Transcription factor: SAFB2 (scaffold attachment factor B2)
Species: Homo sapiens
Database: ChEA3 tissue library, muscle
Content: genes co-expressed with the factor in samples of this tissue

Co-expressed genes (299):
SAFB, CLASRP, KMT2B, SFSWAP, DDX51, ZNF276, GIGYF1, BRD4, PILRB, ZNF692, SRRM2, RBM33, RERE, FBRSL1, INTS11, EXD3, SYMPK, KLHDC4, ZC3H18, RTEL1-TNFRSF6B, ASPSCR1, KAT2A, FNBP4, WASH6P, LRCH4,
SHANK3, SF1, CHERP, RBM6, GPATCH8, MYH7B, PNPLA7, SNRNP70, DGKZ, MYO15B, MBD6, NPIPB3, GGA3, LY6G5B, ENGASE, MAU2, PRR12, PHRF1, AKAP8, BICRA, PELP1, JMJD7-PLA2G4B, REXO1, MRPS25, RP11-231C14.4,
WASH2P, YJEFN3, SRRM1, STAG3L5P, FN3K, ANO8, KMT2D, DMAP1, PER1, CLK1, ECHDC2, CREBBP, RASGRP2, USP36, RANBP10, TAF4, FAM193A, FAM193B, AC093838.4, MCF2L, WNK2, DNM2, MADD, KAT8, RUBCN,
TJAP1, CASZ1, LGI4, UBXN11, BCL6, POLM, NCOR2, HSF4, SRCAP, ATG2A, HOOK2, RFX1, EPS15L1, ATXN7L2, SPEG, MARK2, PRPF40B, BRD1, NRF1, DYNC2I1, ILKAP, UBAP1L, PPP1R3E, ZNF335, TRPV1,
CASKIN2, SH2B1, TNK2, MIB2, EP400, MYO18A, MLLT6, RAPGEFL1, PKD1P6, SIN3B, MAN2C1, AKAP8L, LUC7L, CYTH1, STAG3L2, TSPOAP1, POM121, STAG3L3, MICAL3, NFIC, KRI1, CDK11A, CENATAC, NOXA1, TRPM4,
ZNF767P, AHDC1, GATAD2B, NELFCD, EGFL8, POLRMT, RAPGEF3, ADCY4, NSUN5P1, UBE2O, CASC3, TSC2, AFG3L1P, ATG16L2, TRAPPC12, ADCK1, RILPL1, SEC31B, CPSF7, YJU2B, CROCC, SETD1B, LARP4B, SOX13, CCDC9,
ABCD4, NOTCH4, TUBGCP6, TPCN1, ZC3H4, ABCF1, SLC29A2, CLK3, NUP214, TAF1C, HERC2P2, CNOT3, IL3RA, CC2D1A, BRICD5, RPAP1, MED25, NFYC, PTCD1, ZDHHC11B, HCFC1, FLYWCH1, AC255361.1, FLCN, CLUH,
MZF1, NFRKB, GTF2IRD1, SUPT6H, SUN1, PLA2G6, DPH7, ZNF444, LENG8, POGZ, ABCC5, SMARCC2, MUC6, WDR59, AP000347.2, PHKA2, U2AF1L4, STAG3, ASIC3, ZDHHC11, TAF3, ZNF142, SELENOO, BTNL9, CORO6,
AGAP6, C1orf162, PHF12, PHF2, ALS2CL, NCOA6, SCARF1, RPTOR, WASH5P, MLXIP, TMEM63A, MROH5, TACC2, TNRC6A, MTATP6P1, GSE1, PLEKHH3, NBEAL2, NEIL1, RAD52, SLC17A7, ZNF783, CTB-50L17.14, QTRT1, SLC2A11,
CACTIN, FAM229A, TERF2, ITFG2, DPH1, SRSF4, SCAF4, CDH23, ZNF592, SETD1A, PITPNM2, PIDD1, TPPP, SPTBN4, CECR2, MYH14, UNKL, MT-ND1, XAB2, WBP2, RP11-514P8.6, HEXD, EPN1, DENND1A, INPP5E,
TMEM120B, TRIP10, PRDM15, DHX38, OSBPL7, POM121C, UCKL1, KDM2A, DGKD, MLXIPL, ZNF213, PTPN23, ING5, ARHGAP27, MT-ATP6, PRPF6, ZBTB48, ULK1, DIAPH1, CAMK2B, PRKRIP1, EIF4G1, TMEM94, MYBBP1A, RP4-669L17.8,
PKD1P1, GBF1, MAN2A2, MEF2D, SLC27A1, DENND4B, CSAD, CDK11B, OBSCN, INTS1, RRAD, CTB-50L17.10, LRSAM1, RNPS1, TNRC6C, RASA4, SOBP, MAST2, ACACB, PCNT, RBM17, MED26, SCRIB, PRSS45P
